# GOBP_CALCIUM_ION_HOMEOSTASIS

Organism: Homo sapiens
Source: MSigDB 2026.2.Hs, GO biological process

calcium ion homeostasis

Members (200):
WFS1, ATP2B2, BAK1, ADCY8, CSRP3, TRPA1, TRPV4, EDN1, CHERP, ATP1B1, DMPK, TRPC6, TRPC3, ATP2B4, ALPL, CCDC47, TPT1, P2RY1, RMDN3, CLN3, RAP1GDS1, CCL7, STC1, ATP2B1, TMEM203,
STC2, HERPUD1, KCNK16, CASR, P2RX1, ATP6V1B1, MCUB, CALCB, PKHD1, MYH7B, ATP13A5, CCL1, RYR1, FGF23, SLC35G1, MICU2, CIB3, LETM1, CCL5, VAPB, CCL8, HCRTR2, PDZD8, MAIP1, MCU,
ATP2C1, HRC, TGM2, CALB2, RYR2, JPH2, MICU1, CAV1, TRPC4, CNGB1, WNT5A, CTRC, TNNI3, SLC25A27, ELANE, ITPR3, CYP27B1, ANKH, DRD4, DRD3, CALB1, STIM1, YWHAE, ATP13A2, NT5E,
TSPOAP1, VPS54, SELENON, SPP1, SLC8B1, PTH1R, TRPV6, CACNA1D, F2, CHRNA7, NPPC, PTH, CXCL12, TMCO1, FATE1, C19orf12, FZD9, HTR2C, SV2B, SPPL2C, SLC8A3, TRDN, PSEN1, S100A14, CLCC1,
CNR1, TRPC7, CIB2, TMEM64, PSEN2, ATP2A2, CCL15, CCR1, CCL19, TRPV5, MICU3, TRPC1, CACNB2, DRD2, SLC8A1, KCNH1, HTR2B, ATP2B3, ATP2A1, CCL23, BOK, SLC24A1, TPCN2, THADA, CDH23,
OSBPL2, SLC24A3, STOML2, ATP13A4, PLN, TMEM178A, CCL3, RGN, CALHM5, TMTC2, CALR, PML, EDN3, CACNA1A, SLC30A1, CASQ2, ANK2, BCL2, EDNRA, TRPC5, CCL14, CACNB4, CCL11, ATP13A3, ANXA6,
ATP13A1, STIM2, FAM20A, DMTN, NPY, ABCC6, ITPR1, HCRTR1, CARTPT, WNK4, SLC8A2, SMDT1, KCTD17, SLC24A2, CAV2, DRD5, CCR2, CAMK2D, NPTN, ATP2C2, ASPH, SLC24A4, DHRS7C, CALCA, TMEM165,
SELENOK, EDN2, GRID2IP, CAV3, RYR3, BAX, TUNAR, SLC24A5, GCM2, BNIP3, PACS2, CDH5, SLC10A7, AFG3L2, GRIN1, MCUR1, SLC25A23, ZNHIT1, ATP2A3, SYNPO, HTR2A, CCL13, ADORA1, CD40, GPER1

Exact source: GO:0055074
